# cell projection membrane

Organism: Homo sapiens
Source: Harmonizome dataset GO Cellular Component Annotations 2025
Set type: cellular component
Association: gene-cellular component associations from curated gene annotations
Measurement: association by literature curation

The portion of the plasma membrane surrounding a cell surface projection. (Gene Ontology, GO_0031253)

Genes (108):
ABCG2, ACE2, ADCY8, AMN, ANTXR1, AQP8, ARF6, ARL13A, ARL13B, ATP1B2, ATP6V0A4, B4GALT1, BBIP1, BBS1, BBS2, BBS4, BBS5, BBS7, BBS9, CA4, CASK, CD36, CDHR2, CDHR5, CNGA2,
CNGA4, CNGB1, CUBN, CYBRD1, DMD, DMTN, DRD1, DRD2, DRD5, EFCAB7, EVC, EVC2, FSCN1, FSCN3, GAP43, GNA12, GNA13, GPR157, GPR161, GPR88, HHIP, ITGA3, ITGAV, ITGB3, ITLN1,
LIMA1, LRP2, MINDY4, MOSMO, NHERF1, PALM, PDPN, PDZK1, PEX19, PKD1, PKD1L1, PLB1, PLEKHO1, PODXL, PTCH1, RAB35, RHOD, SCNN1A, SEPTIN2, SHANK2, SHANK3, SLC11A2, SLC12A2, SLC17A3, SLC17A4,
SLC20A2, SLC22A12, SLC22A5, SLC26A4, SLC26A6, SLC28A1, SLC28A2, SLC28A3, SLC34A1, SLC34A2, SLC34A3, SLC38A4, SLC3A1, SLC5A1, SLC6A19, SLC6A6, SLC75A1, SLC7A5, SLC7A8, SLC7A9, SLC9A3, SMOX, SSTR3, SYNE2, SYTL1,
TBC1D10C, TCTN2, TCTN3, TMEM17, TMEM231, TMEM67, TTC8, UTRN

Link: http://amigo.geneontology.org/amigo/term/GO:0031253
